# guanyl-nucleotide exchange factor activity

Organism: Homo sapiens
Source: Harmonizome dataset GO Molecular Function Annotations 2023
Set type: molecular function
Association: gene-molecular function associations from curated gene annotations
Measurement: association by literature curation

Stimulates the exchange of guanyl nucleotides associated with a GTPase. Under normal cellular physiological conditions, the concentration of GTP is higher than that of GDP, favoring the replacement of GDP by GTP in association with the GTPase. (Gene Ontology, GO_0005085)

Genes (204):
ABR, ADRB1, AKAP13, ALS2, ALS2CL, ANKRD27, ARF4, ARFGEF1, ARFGEF2, ARHGEF1, ARHGEF10, ARHGEF10L, ARHGEF11, ARHGEF12, ARHGEF15, ARHGEF16, ARHGEF17, ARHGEF18, ARHGEF19, ARHGEF2, ARHGEF25, ARHGEF28, ARHGEF3, ARHGEF37, ARHGEF38,
ARHGEF4, ARHGEF40, ARHGEF5, ARHGEF6, ARHGEF7, ARHGEF9, BCR, BMP1, C9orf72, CCDC88A, CCDC88C, CCZ1, CYTH1, CYTH2, CYTH3, CYTH4, DEFA6, DENND10, DENND10P1, DENND1A, DENND1B, DENND1C, DENND2A, DENND2B, DENND2C,
DENND2D, DENND3, DENND4A, DENND4B, DENND4C, DENND5A, DENND5B, DENND6A, DENND6B, DIS3, DNMBP, DOCK1, DOCK10, DOCK11, DOCK2, DOCK3, DOCK4, DOCK5, DOCK6, DOCK7, DOCK8, DOCK9, ECT2, EEF1B2, EEF1D,
EGF, EIF2B1, EIF2B2, EIF2B3, EIF2B4, EIF2B5, ELMO1, EPS8L1, EPS8L2, EPS8L3, ETFA, FARP1, FARP2, FGD1, FGD3, FGD4, FGD5, FGD6, FNIP1, FRMD7, GAPVD1, GBF1, GCGR, GNA13, HERC2,
HPS1, HPS4, IQSEC2, ITSN1, KALRN, KIAA1755, KNDC1, LAMTOR1, LAMTOR2, LAMTOR3, LAMTOR4, LAMTOR5, MCF2, MCF2L, MCF2L2, MON1A, MRAP, MYCBP2, NGEF, NUCB1, NUCB2, OBSCN, P2RY12, PLCE1, PLEKHG1,
PLEKHG2, PLEKHG3, PLEKHG4, PLEKHG4B, PLEKHG6, PREB, PREX1, PREX2, PSD, PTGIR, RAB3GAP1, RAB3GAP2, RAB3IL1, RAB3IP, RABGEF1, RABIF, RALGDS, RALGPS1, RALGPS2, RANGRF, RAP1A, RAP1GDS1, RAPGEF1, RAPGEF2, RAPGEF3,
RAPGEF4, RAPGEF5, RAPGEF6, RAPGEFL1, RASGEF1A, RASGEF1B, RASGEF1C, RASGRF1, RASGRF2, RASGRP1, RASGRP2, RASGRP3, RASGRP4, RCBTB2, RCC1, RCC1L, RGL1, RGL2, RGL3, RGL4, RGP1, RHOD, RHOF, RHOU, RIC1,
RIC8A, RIC8B, RIN1, RIN2, RIN3, RINL, SBF1, SBF2, SERGEF, SH3BP5, SH3BP5L, SLC38A9, SLC6A2, SMCR8, SOS1, SOS2, SPATA13, SWAP70, TBXA2R, THG1L, TIAM1, TIAM2, TNFRSF25, TRIO, VAV1,
VAV2, VAV3, VPS9D1, WDR41

Link: http://amigo.geneontology.org/amigo/term/GO:0005085
